Organism: Sus scrofa
Source: Gene Ontology annotations
Aspect: biological process
Evidence codes: IEA electronic annotation

Genes annotated directly: involved in, IEA (4):
- SALL1 (spalt like transcription factor 1)
- SIX2 (SIX homeobox 2)
- GREM1 (gremlin 1, DAN family BMP antagonist)
- GDNF (glial cell derived neurotrophic factor)

Further genes annotated to more specific terms (1):
SMO

GO term: mesenchymal to epithelial transition involved in metanephros morphogenesis
A transition where a mesenchymal cell establishes apical/basolateral polarity,forms intercellular adhesive junctions, synthesizes basement membrane components and becomes an epithelial cell that will contribute to the shaping of the metanephros.
Identifier: GO:0003337
Parent terms: is a epithelial cell differentiation involved in kidney development; is a mesenchymal to epithelial transition; part of metanephric renal vesicle morphogenesis
Child terms with annotated genes: mesenchymal to epithelial transition involved in metanephric renal vesicle formation (1)
